MP_ABNORMAL_SURFACTANT_COMPOSITION
Mus musculus, MSigDB 2026.2.Mm, Mammalian Phenotype Ontology

anomaly in the chemical constituents of surfactant, a phospholipid present in the lungs that controls surface tension in the alveoli

Exact source: MP:0004781

Members (10):
Abca3, Adgrf5, Crh, Lamp3, Npc1, Npc2, Rcn3, Sftpb, Sftpd, Tmem38b
